Relations of Homo sapiens CYP2R1 in MSigDB transcription factor motif sets, through Pathway Commons

CYP2R1 has its expression controlled by NRF1.